Organism: Homo sapiens
Source: Alliance of Genome Resources disease annotations
Evidence codes: IAGP association of genotype and phenotype; IEA electronic annotation; IEP expression pattern

Associated genes (46):
- ADIPOQ (adiponectin, C1Q and collagen domain containing): marker, IEP PMID:16868149
- ADRA1A (adrenoceptor alpha 1A): marker via orthology, IEA based on Adra1a (Rno)
- ADRA1B (adrenoceptor alpha 1B): marker via orthology, IEA based on Adra1b (Rno)
- ADRA1D (adrenoceptor alpha 1D): marker via orthology, IEA based on Adra1d (Rno)
- ADRB2 (adrenoceptor beta 2): marker via orthology, IEA based on Adrb2 (Rno)
- ADRB3 (adrenoceptor beta 3): marker via orthology, IEA based on Adrb3 (Rno)
- AKR1C3 (aldo-keto reductase family 1 member C3): marker via orthology, IEA based on Akr1c3 (Rno)
- AKT2 (AKT serine/threonine kinase 2): implicated via orthology, IEA based on Akt2 (Mmu)
- AMH (anti-Mullerian hormone): marker, IEP PMID:17224152
- ANXA1 (annexin A1): marker via orthology, IEA based on Anxa1 (Rno)
- ATP5F1B (ATP synthase F1 subunit beta): marker via orthology, IEA based on Atp5f1b (Rno)
- BCL2 (BCL2 apoptosis regulator): marker via orthology, IEA based on Bcl2 (Rno)
- CAPN10 (calpain 10): implicated, IAGP PMID:17106059
- CCND1 (cyclin D1): implicated via orthology, IEA based on cyd-1 (Cel)
- CCND2 (cyclin D2): implicated via orthology, IEA based on cyd-1 (Cel)
- CCND3 (cyclin D3): implicated via orthology, IEA based on cyd-1 (Cel)
- CD36 (CD36 molecule (CD36 blood group)): implicated via orthology, IEA based on Cd36 (Rno)
- COMT (catechol-O-methyltransferase): marker, IEP PMID:17535988
- CYP17A1 (cytochrome P450 family 17 subfamily A member 1): marker, IEP PMID:11739466
- CYP19A1 (cytochrome P450 family 19 subfamily A member 1): implicated, IAGP PMID:21282199 | marker via orthology, IEA based on Cyp19a1 (Rno)
- CYP1A1 (cytochrome P450 family 1 subfamily A member 1): implicated, IAGP PMID:18339256
- FST (follistatin): implicated, IAGP PMID:10411917
- GIP (gastric inhibitory polypeptide): marker, IEP PMID:19375579
- GPX3 (glutathione peroxidase 3): marker via orthology, IEA based on Gpx3 (Rno)
- HSD17B7 (hydroxysteroid 17-beta dehydrogenase 7): marker via orthology, IEA based on Hsd17b7 (Rno)
- HSD3B1 (hydroxy-delta-5-steroid dehydrogenase, 3 beta- and steroid delta-isomerase 1): marker via orthology, IEA based on Hsd3b1 (Rno)
- HSD3B2 (hydroxy-delta-5-steroid dehydrogenase, 3 beta- and steroid delta-isomerase 2): marker, IEP PMID:11739466
- IGF1 (insulin like growth factor 1): marker, IEP PMID:15653207
- MMP2 (matrix metallopeptidase 2): marker via orthology, IEA based on Mmp2 (Rno)
- NCOA2 (nuclear receptor coactivator 2): implicated via orthology, IEA based on Ncoa2 (Rno)
- NCOA4 (nuclear receptor coactivator 4): marker, IEP PMID:16580389
- NCOR1 (nuclear receptor corepressor 1): implicated via orthology, IEA based on Ncor1 (Rno)
- NGFR (nerve growth factor receptor): marker via orthology, IEA based on Ngfr (Rno)
- NR3C1 (nuclear receptor subfamily 3 group C member 1): marker via orthology, IEA based on Nr3c1 (Rno)
- NR3C2 (nuclear receptor subfamily 3 group C member 2): implicated via orthology, IEA based on Nr3c2 (Rno)
- PDE4D (phosphodiesterase 4D): implicated via orthology, IEA based on Pde4d (Rno) | marker via orthology, IEA based on Pde4d (Rno)
- PECAM1 (platelet and endothelial cell adhesion molecule 1): marker, IEP PMID:22456311
- PGR (progesterone receptor): marker via orthology, IEA based on Pgr (Rno)
- RARRES2 (retinoic acid receptor responder 2): marker via orthology, IEA based on Rarres2 (Rno)
- SERPINE1 (serpin family E member 1): marker, IEP PMID:19375763
- SLPI (secretory leukocyte peptidase inhibitor): marker via orthology, IEA based on Slpi (Rno)
- STAR (steroidogenic acute regulatory protein): marker via orthology, IEA based on Star (Rno)
- TH (tyrosine hydroxylase): marker via orthology, IEA based on Th (Rno)
- TNFSF10 (TNF superfamily member 10): marker via orthology, IEA based on Tnfsf10 (Rno)
- VDR (vitamin D receptor): implicated, IAGP PMID:24078159
- VEGFA (vascular endothelial growth factor A): marker, IEP PMID:15653207

Shown not to apply (1):
- AR (androgen receptor): not implicated, IAGP PMID:15950642

Disease: polycystic ovary syndrome
An ovarian dysfunction that is characterized by hyperandrogenism, polycystic ovaries, hirsutism, oligomenorrhea or amenorrhea, anovulation and excessive body weight.
Identifier: DOID:11612
Synonyms: hyperandrogenemia; multicystic ovaries; PCO; PCO1; PCOS; PCOS1
Parent terms: is a ovarian dysfunction; is a syndrome; is a ovarian cyst
